paroxysmal nonkinesigenic dyskinesia 1
Homo sapiens, Alliance of Genome Resources disease annotations

A dystonia that is characterized by attacks of dystonic or choreathetotic movements precipitated by stress, fatigue, coffee or alcohol intake or menstruation, and has material basis in autosomal dominant inheritance of heterozygous mutation in the PNKD metallo-beta-lactamase domain containing gene on chromosome 2q35.

Identifier: DOID:0090049
Synonyms: Dystonia 8; DYT8; familial paroxysmal choreoathetosis; Familial Paroxysmal Nonkinesigenic Dyskinesia; FPD1; Mount-Reback syndrome
Parent terms: is a autosomal dominant disease; is a choreatic disease; is a dystonia
Evidence codes: IAGP association of genotype and phenotype; IEA electronic annotation

Associated genes (1):
- PNKD (PNKD metallo-beta-lactamase domain containing): implicated, IAGP | implicated via orthology, IEA based on Pnkd (Mmu)
